Relations of Homo sapiens MYO3B in MSigDB transcription factor motif sets, through Pathway Commons

MYO3B has its expression controlled by CRX; MAZ; MECOM; POU3F2; STAT5A; ZHX2.